negative regulation of heart rate
Danio rerio, ZFIN single-gene phenotypes, by affected structure or process

Any process that stops, prevents or reduces the frequency or rate of heart contraction.

Identifier: GO:0010459
Parent terms: is a regulation of heart rate; is a negative regulation of heart contraction
Aspect: biological process

Genes whose perturbation gives this phenotype (1):
- chrm2a (cholinergic receptor, muscarinic 2a): (disrupted) WT + MO1-chrm2a ZDB-PUB-090616-52
